RNA-3'-phosphate cyclase activity
Mus musculus, Gene Ontology annotations

Catalysis of the reaction: ATP + RNA 3'-terminal-phosphate = AMP + diphosphate + RNA terminal-2',3'-cyclic-phosphate.

Identifier: GO:0003963
Parent terms: is a cyclase activity; is a ligase activity, forming phosphoric ester bonds; is a catalytic activity, acting on RNA
Aspect: molecular function
Evidence codes: IBA biological aspect of ancestor; IEA electronic annotation; ISA sequence alignment; ISO sequence orthology; ISS sequence or structural similarity

Genes annotated directly (1):
- Rtca (RNA 3'-terminal phosphate cyclase): enables, IEA; ISS; IBA; ISO

Shown not to apply (1):
- Rcl1 (RNA terminal phosphate cyclase-like 1): enables, ISA PMID:10790377
